collagen type IV trimer
Macaca mulatta, Gene Ontology annotations

A collagen heterotrimer containing type IV alpha chains; [alpha1(IV)]2alpha2(IV) trimers are commonly observed, although more type IV alpha chains exist and may be present in type IV trimers; type IV collagen triple helices associate to form 3 dimensional nets within basement membranes.

Identifier: GO:0005587
Parent terms: is a network-forming collagen trimer; part of chicken-wire-like collagen network
Aspect: cellular component
Evidence codes: IBA biological aspect of ancestor; IEA electronic annotation

Genes annotated directly: part of, IBA; IEA (6):
COL4A4, COL4A1, COL4A3, COL4A2, COL4A5, COL4A6
